Organism: Homo sapiens
Source: Enrichr library ENCODE Histone Modifications 2015
Set type: genes marked by a histone modification in a cell type, from ChIP-seq
Resource: http://genome.ucsc.edu/ENCODE/downloads.html

Genes (1998):
LOC440300, INMT-MINDY4, ZNF777, MAGEE2, CBLN1, SNORD114-24, HOXD12, ALDH1L1, SERINC4, SCUBE3, TIGD7, SNORD115-9, MIR517A, ARMCX5-GPRASP2, POTEH, ACOXL, CD7, ZFP3, GBX2, HOXB6, C2CD4B, SNORD116-27, MOXD2P, ADAMTS10, CLEC5A,
ADAM2, HCN4, LOC100506783, CENPI, SLCO1C1, HTR1B, OR5D13, HERC2P4, MKRN3, TEKT3, TMSB4X, SNORD49B, TCEAL1, LRRC3, XCR1, LINC00304, PAK1IP1, SLC9A7, MRPS11, DIO3, FMC1, ZNF8, SFI1, LOC100506321, SNX32,
GAB3, C6orf52, DCHS1, MIR507, VSTM1, AKAP19, COX6A2, KRTAP4-12, COG2, MIR3924, OR4F6, SRPK3, SNAP91, PAX1, ZFR, SNORD114-15, ZNF850, MXRA5, BTNL3, OR4K15, PCDHB4, DNAH9, INMT, MYO19, FBLL1,
DNAJB6, FOXO3B, TNFSF11, MRPS14, ZFP92, ADGRA1, TAFA5, C10orf88, ANKRD36BP2, OR7D4, SNORD115-5, EGR4, VPS26C, RNF113A, TAF9B, KLRD1, ITGB3, TM6SF1, LINC01551, PHETA2, EIF2AK4, USP27X, CCDC120, CCL14, OR5M8,
PRDM6, LOC494141, AKR1D1, LOC100129726, LOC729678, DMRT2, KIR2DL1, JRKL, MIR196A1, GLB1L3, ELL2, LOC100101266, IQSEC1, LOC100506195, MAGEB2, LAYN, FSCB, KDM3B, FOXRED2, RAP2B, GSC2, POU3F4, EOLA1, WBP2NL, ZBP1,
KCNC3, FRRS1L, LOC285889, LOC100533997, SNORD139, MMP10, FAM27C, GNL3L, MAGEB1, LINC02915, SERBP1, ZNF836, LOC440518, VBP1, LOC339807, OR51I2, SNORD115-3, IFI6, MIR548F2, OR4C16, KRTAP20-2, NDUFA1, KRTAP19-2, ABCC13, MIR106A,
CECR3, EEF2, ALOX15B, PLGRKT, MAB21L2, MFSD11, EOLA2, ZNF383, MIR1185-1, SNORD115-1, SLC5A4, SLC22A12, LOC100288077, MIR658, MIR622, MAGEA12, OLIG1, SKAP1, MIR512-1, CCNQP1, RPA4, TRANK1, KDM3A, TM4SF19, IGBP1,
YDJC, OR2L2, AMN, RPH3AL, MARK2P9, MIR3201, AJM1, ESRRG, ARFGAP3, OR4A16, OPRD1, BOD1L2, SLC15A5, ELMOD1, ZMYM6, MORC2, PPDPF, SNTB1, MIR298, DEGS2, NXPE1, MIR4277, LOC285577, NPFFR1, TMEM108,
UBQLN2, FCF1, NONO, ADGRG2, LILRA4, EBLN3P, SNORD116-13, OR14C36, RANBP17, OR2AT4, MDGA2, TMEM244, SLC15A4, TRIM36, KRTAP1-1, OR8B12, CAPZA3, RRAGD, SEPHS2, AKAP14, ZNF816, LOC100128675, NT5E, ELOA2, SHANK3,
PHF8, HOXB13, C10orf53, ARSL, KCNA6, MAP7D2, REREP3, MIR300, CDH8, OR5B3, OR2C1, P2RY4, MIR4420, SNORD116-28, PIGW, CRMP1, MORC4, SATB2, SNORD115-8, DEFA6, ZNF875, MIR545, EMC7, NTMT2, MOV10L1,
TTYH1, FOXG1, EFCAB10, MIR346, HMGN3, MIR4303, BDNF, ACTBL2, HOTTIP, LOC283761, MIR4743, FERD3L, LOC284801, HHEX, PGK1, MIR3202-1, CST11, OR10A4, ANKS6, MIR1178, OR2L3, PYGO1, YES1, ZCCHC7, KCNG2,
TUSC3, KCNS2, PPP2R2C, ROCK1P1, KRT39, NCOA7, HS6ST2, LOC158572, ZNF426, ZFP41, ZNF879, KIR3DL3, ZNF324B, KRT14, SLC7A7, SNX8, OR1L1, KRTAP12-2, RBM44, NDUFB11, SOWAHD, CXCL14, GPR101, MIR3910-1, FAM47E-STBD1,
UPB1, ZFYVE28, MIR4291, SNORD114-29, LY9, LINC01559, MIR3194, ZNF790, LOC649330, LOC401324, RCC1, LUZP4, SLC3A2, TBC1D3F, MIR154, LRIF1, MAGEA11, CT45A6, SNORD113-2, MIR4508, MS4A7, NDUFA13, MIR4261, TBX2, PCDHB3,
IFNA2, FLJ43826, SUV39H1, ADAMTS16, GNG4, ACADM, TBC1D8B, DDIT4, PLEKHA5, LOC283738, SLC66A1LP, ARHGAP6, OR51B2, MIR4300, MIR452, DCHS2, LOC100507377, MIR3197, FLNB, CACNG3, SRD5A2, LOC100288814, ZMAT4, MIR4273, MRS2P2,
DIS3L2, ZSCAN12P1, LOC151174, RAB9B, LOC645949, P2RY8, TEX14, OR3A2, FAM156A, LSAMP, MCF2L, MIR299, GPRASP2, ZNF737, TMEM255A, DACH2, SSTR1, PIANP, PIEZO2, DUOXA2, CYP4F35P, RND3, DERL3, KBTBD7, SPATA41,
UBC, ADAM18, OR1A1, SNORD29, SNORD115-4, DNAH14, SPACA7, C1RL-AS1, KRABD1, GDI1, LOC286359, GPR141, CDX4, OR8H2, OR2C3, ZMAT2, CYTH4, H3C6, GLB1L2, TMEM221, G6PD, KRTAP19-7, MIR663A, LINC00470, TBX15,
TMEM51, ASCL1, KAZN, H2BW1, EBF3, ZNF772, SNORD114-4, SST, LOC728716, JAKMIP3, PAXX, ESR2, NUDT10, FBXO33, RPLP0, MIR4307, CTNND2, LOC387647, SNORD114-20, FTX, LRRC34, SLC25A3P1, ANKRD30BP2, ZFP42, SNORD114-21,
MEST, LOC100507127, ZBED2, TBXT, KCNH4, GSS, LOC100507351, OR4C15, FLJ25758, DEK, LOC147804, CCDC177, TLX2, KRT38, CYP2J2, LINC-PINT, GJB4, FTHL17, RPGR, BPIFB3, MTMR8, D21S2088E, NEUROD1, SNX16, LOC729506,
OR1F2P, IQSEC2, SYP, ZNF648, CEP72, PBDC1, KRT32, CECR7, MROH7, MIR3916, MIR508, ADRB1, SELENOI, MIR10B, MIR636, SPAM1, GSDMD, RGMA, YPEL3, OR13C8, MYO1B, MIR337, KRTAP22-2, LOC100130673, TEX11,
FTMT, LYNX1, OR2L8, SSRP1, ARHGAP22, CLDN11, RBM10, MIR3177, SNORD114-7, NIBAN3, SNORD116-17, SNORD31, PCDH11X, MIR3689F, ZNF334, NLRP10, HPSE2, LOC100132831, GALR1, PYY, NXF5, TNFSF13B, SAGE1, RNASE7, DACT2,
AMBP, ADAMTSL1, LILRA1, MRGPRG, PTGDR, LOC100128714, DMRT1, FTSJ1, GPR26, FAM174B, CD300LD-AS1, IQCF1, SNORD116-20, TMEM233, SSX5, PSMD10, SNORD25, PLEKHG4B, PAGE1, EPCIP, SNORD114-8, OR4D5, MIR4278, PJA1, SNORD116-24,
GRIN2B, SPHKAP, HMGCS1, SLFN13, FBXO39, ZRANB2-AS1, ASB18, MIR3614, PAGE2B, CXorf51B, AVPR2, SPATA31D1, OR1L8, SYT13, GPR39, ZNF662, AMPH, LOC648987, OR9G9, ARHGEF16, SNORD116-16, NT5C1B, SRRM2, ACOT2, RAB33A,
LOC728558, RBMXL3, PGBD4, ZNF835, ZNF878, KIF4A, PHPT1, OR4K14, LINC00303, SNORD116-18, ABHD12B, MIR526B, ZNF663P, SNORD114-11, LOC644554, MANBAL, RFLNA, MIR3667HG, IFT27, C16orf78, MEGF10, SNORA11B, KCNA10, CYP4F29P, RPL5,
HNRNPK, LOC401320, MIR548T, TCEAL4, FAAH, MIR374A, MIR3185, TDRD10, CFAP144P1, SNORD114-26, NLRP13, OR6Y1, ZNF232, TMEM215, ACTN2, CMA1, MYC, IL6, SNORD116-23, PROM1, OR1L6, OR2W5, CMC4, FOXR2, MIR3689B,
ADARB2, MIR4750, ACTRT1, BEND2, MAGEA10, OR2T5, MYH9, TSC22D1, FEM1C, FAM163A, LEP, OR10J1, ZNF257, ZNF280B, CD5, TEKT4, SIRPB1, SNORD116-29, PLP2, SH3TC2, MIMT1, NUP62CL, LAIR2, AMOT, CBLL2,
ZNF845, MIR4275, RASD1, SIGLEC5, GADD45A, LOC100130849, MIR548Y, SBF1P1, DHX40, PRDM2, RAB37, HDGFL1, MIR4480, MIR651, TDRP, LUC7L2, B3GALT6, SNORD65, EN1, SNORD114-14, TACC2, ZNF2, SNORD114-16, ZNF559, LOC100272228,
KIAA1143, IL9R, MIR3170, ARHGEF7, SLC6A2, MLNR, PORCN, CDC27, ADAMTS7, CLEC14A, MIR516B1, ANKRD26P3, METTL24, CACNA1F, ZNF285, MDM2, HAVCR1, NT5C1B-RDH14, PPP1R2C, OR2T11, GPCPD1, LOC645166, S100A2, FAM47A, TBX4,
NHLRC1, HARS1, POP4, GPC4, TOLLIP, EVX1, HOXD13, MIR222, OR1G1, TRIM52, MIR548AI, ZNF793, ANKRD34C, ZNF735, FOXD3, IDO1, SNHG1, LOC285501, RBPJ, SCARF2, IL3RA, MIR1301, ZNF883, TAS1R3, BSX,
EFNB1, ECRG4, MIR4272, CROCC, PTGER3, HDAC6, SLCO4C1, AMY2A, ASTN1, PDZD11, KCNJ15, EVX2, MYH14, ADAMTS20, BRD7P3, DHCR7, YIPF6, RPL36A-HNRNPH2, RSAD2, LINC03103, THBS1, CNTNAP2, TMSB15B, TMED1, NKX3-2,
SH3KBP1, GLDN, SNHG3, RIMS4, SPATA31H1, KIR2DL3, REG1A, SNORD114-25, REG1B, GASK1A, TSC22D3, YBX3P1, SNORD115-7, CRACD, OR5D16, CD300A, EXOSC2, SULT1C3, ACTA1, PDILT, MIR3167, CNOT12, LIPT2, MIR519A2, HCCS,
JUN, HTR1A, RGS14, PNMA2, CACNG5, PHLDA1, LOC284080, SNHG29, OR4A47, FLJ32063, OR2M4, SNORD83A, NRBP2, GABRA3, GABRA6, CD47, FEZF2, GIMAP5, CD44, CSAG1, XAGE5, MAN2A1, SNORD12B, PMS2P4, FABP6,
SNORD114-6, SNORD116-22, HEYL, SEPTIN3, SNORD114-2, TP73, LRRC74A, TBX22, UBQLN3, CTXN2, TMEM185B, ID2B, CBR1, NKX2-3, ZNF683, DCAF8L2, OLFM1, EMX1, MFAP3L, LZTFL1, DNALI1, CASP2, RPA2, OR9G1, TASOR,
AP1B1P1, KCNF1, LOC728752, ZIC5, MIR4262, DEFB135, ZNF773, KRTAP12-3, AFG3L1P, IFNA6, ZFP37, LSM14B, ZNF765, H3C1, MIR548AE2, NLRP3, LOC643387, USP51, CIMIP4, SLITRK3, CTNNA2, LOC402779, CHST7, EDN2, ANXA2,
SLFN12L, TSSK6, MIR128-2, OR56A5, SEMA4D, OR4C13, OR52R1, ZFR2, XAGE3, KRT5, MIR561, KIF2B, RBMXL1, CFAP107, VGLL2, PTOV1, C10orf90, DUOX2, SNORD114-9, GREM2, OR14I1, SNORA69, PHF2P1, SHISAL2A, SFN,
OR2T12, ZNF766, MIR384, OR11G2, IL31RA, MKRN7P, MON1B, FAM47B, OR6W1P, SDF4, OR10J3, FAM153CP, CT55, LOC347411, LOC100506305, PRR23A, SHISA3, SLCO1B7, CTAGE1, LOC144742, SNAI2, RAB4A, OR4K13, SNORD116-26, KRTAP10-5,
LOC100507055, RIOX1, POM121L2, OR2T8, PFKL, MIR3974, THBS2, LACTB, SLITRK1, USH1G, FAT3, MGA, LINC01555, MIR223, PHYKPL, SCRT1, SNORD114-31, BRINP1, APLNR, TRIM58, MBD3L1, OR2G3, GPR88, SNORD115-48, TMPRSS12,
SNORD113-5, GATA1, SPIN4, OPHN1, KLF6, LOC100130581, H2BW2, CNTNAP4, ANKRD54, PRDM14, KCNG3, DCANP1, NLRP5, IQCF3, ZNF833P, RLIM, DPPA3, MAOA, CLEC4M, SNORA56, PIRT, SPRNP1, C1orf52, MIR20B, CEP15,
DPRX, TMPRSS15, SLITRK4, EIF4A2, FATE1, LOC100506172, CTAGE11P, SNORD114-13, SPACA1, KLHL34, USF1, ADAMTS12, NPAS4, CRYBA2, ADRA2C, SERPINE1, ALDH5A1, LOC653486, FREM3, EBP, NAV2, MIR4264, PRDM16-DT, CERS5, ZNF69,
CHM, PAQR9, LINC00588, LOC100132273, MIR3147, ASIC2, FLT3, CADPS, HTR2C, LOC375196, DUSP22, SNORD116-12, SLC15A1, AHR, TTC28, MIR4457, ZNF831, TMEM185A, PAPOLB, ARF6, ALX1, WT1, OR10H3, OR8U1, PRPS2,
AKR7L, COX7C, F3, OR5AS1, PNLIPRP1, WDR13, TLX3, SOX14, LOC154860, LCE3E, ZNF732, GBP5, LOC100631378, ZNF7, OR51M1, LRRC10B, MIR18B, YJU2B, OR2M2, SNORD114-12, GNAS-AS1, LOC100506050, TBX18, TCF21, MIR519A1,
KRTAP6-1, GSDMC, FLJ46361, SNORD115-6, OR51G2, LOC100859930, SLC6A5, ITGA3, RAB3C, CCL16, ZNF846, ZNF761, UTP14C, MLH3, METTL8, FAM30A, TRIM71, MIR548I4, LOC100128946, MIR3156-2, CCK, MIR4440, OR2V2, MIR524, MYO1H,
RPS14, TTLL2, HOXD4, SLC22A16, ZSCAN1, MIR4297, ANPEP, NKX6-1, MYF5, NKX2-6, CD99L2, SLC46A2, ZCCHC3, SRSF2, OOEP, PIN4, OR1N1, CYP1B1, KRTAP4-6, BPIFB6, IRS1, RIPOR2, RPLP1, LINC01546, CCL18,
HOXD11, PIM2, GSC, SNORD115-47, CNTNAP5, SNORD114-1, LOC100506810, JAKMIP1, AXIN2, CRLF2, SALL1, SPRR2D, TAS1R2, OR2T3, PLD4, H1-1, OLIG3, SVEP1, MIR498, NLRP4, MIR518A2, ADAM6, PHF21B, PICSAR, TNFSF9,
PAX7, ATP12A, ZNF880, SNORD116-25, SCMH1, GPR6, SNORD116-14, GMIP, RBMX, LOC255654, CA12, MIR3689D2, STK38L, ATG4A, LOC100131060, MAP10, ARHGAP30, MIR4778, CHRM3, LOC100270679, OR8K3, NOS2, KRT9, PPP1R3F, LOC441666,
LOC100133445, MIR127, SNORA70, MAGT1, OR10Z1, LOC100130700, MIR424, OR4C6, CHRNA4, MAB21L1, NDUFA6, APLN, OR4E2, MIR4488, MIR4251, LOC386758, LOC100128788, ZNF736, MAGEB10, NLRP9, AREL1, MCL1, TMEM89, TMEM121B, KRTAP12-1,
SLC6A4, SNORD2, SLC71A1, TMEM235, ADAMTS2, TMEM167B, PDZD4, PCDHB2, NME8, ARX, NEXMIF, PLA2G4F, SSUH2, SNORD116-19, DMAC2L, SNORD114-30, GAS2L2, OR2T4, VPS37B, FAM120A2P, SNORD28, NFU1, LOC340544, MBOAT4, SNORD114-10,
GNG5, LOC100506930, MEIOC, RXFP3, CDPF1, MIR4255, ZNF782, OR5J2, B3GALT5, RASGRF2, NAGS, PI4K2B, OR51E1, SLC16A2, LOC100506757, FSHB, HRC, OTUD6A, IFNA16, RGS22, MAGEB16, TBX20, NACA4P, OR14A16, KNDC1,
HSPA2, RPSA2, OPN1SW, ZRANB2, LILRB4, CALY, DELEC1, TCL1A, MRPS17, LOC641365, CNKSR2, ADGRL4, GLA, SIRPB2, MIR105-2, SATL1, SYCE1, LINC01193, MIR218-2, OR1L4, MIR4776-2, NLRP6, EOMES, OR13H1, NRBF2,
SLC18A3, SYN3, LOC285441, LOC100134259, TAC1, SNORD49A, MAGEA8, OR1L3, RSRC1, MIR548D2, OR4S1, NKAPP1, ZNF781, LOC415056, OR6N1, RPS7P5, NDUFS4, PRPS1, MIR3142, SNORD26, OR8U8, MIR526A2, KRTAP12-4, PAX3, MIR4290,
FOLR3, MED7, LOC400654, SNORD114-22, MIR4666A, MIR205HG, RPL12, MIR134, GP2, TCHH, RPL10, SNORA70G, SNRPB2, GSTA5, TPST2, ATF4, MIR221, SNORD114-17, DOCK2, SACK1G, FUCA2, CYYR1, MLC1, SNORD114-5, MIR4514,
C2CD2, SNORD61, TMED10P1, OBP2A, LOC100507605, OR51L1, OTOP2, LOC90246, PRSS38, WT1-AS, TCP10L2, C14orf39, AMIGO2, LOC100506649, OR5I1, OR4K17, LOC255512, ARL4C, IGFL4, KIR3DL2, IKZF3, LONRF3, BASP1P1, L3MBTL2, VIPR1,
LRSAM1, ARMCX5, FAM47C, SUMO3, SNORD114-19, OR1Q1, OR11H6, SNORD114-18, MTMR1, TBC1D25, ICE1, CASC16, COX7B, PTN, CFL1, ISG15, LOC400680, SNORD116-21, TSPAN6, SUMO4, CABS1, LINC01446, ERICH1, TMEM213, MIR520A,
EEF1A1, DMRT3, KLHL40, LINC00612, RPL36A, TUBG2, LOC390705, PENK, MIR519D, OR51I1, VCF2, SWAP70, PRKACG, NLRC5, ELOA3P, GPR139, TM4SF19-DYNLT2B, GCNT3, LOC642236, ZDHHC15, PALM, ISL2, SPIN3, SLC45A2, KCNA3,
LOC730811, DKFZP434J0226, SMCO1, SNORD113-9, ZNF559-ZNF177, BARHL1, RNASE1, LOC285084, AMER1, LY6H, HSPA5, DHRS7C, SPATA19, ABCB11, CCDC166, AVPR1A, LOC100132352, MIR520E, KLHL35, RTL8C, HYDIN, ESX1, VASH2, MIR4329, BARHL2,
LCE3B, GABRP, CCIN, SMCR9, REG3A, BTN1A1, CDK10, MRGPRG-AS1, MIR4471, GREM1, DIAPH2, C6orf147, DCAF12L2, MMP8, CFAP91, ADGRD1, CCS, MIR548F5, PRECSIT, VANGL1, TNS4, FLJ25363, ONECUT2, PARVA, RDH16,
HLF, ELFN1, CSNK1A1L, ATP6V0A4, ANKRD26P1, SCN5A, SNORD83B, KIAA1755, SEMA3C, NOS3, NPTX2, NCOR1P1, FOXB2, CDIP1, OR10S1, UBXN10, OLAH, ZNF239, OR4C46, KCNQ1DN, PABPC3, JAG1, CNR1, ZNF280C, INA,
CBX4, MIR3689D1, LOC158696, TUBB8, KHDRBS3, MIR4263, MAMLD1, LOC100526771, PTPRN2, OTOP1, AGGF1, ACTG1, MIR136, RANBP6, ZNF600, IER3, SNORD27, KIR3DL1, NLRP7, ZBTB20-AS1, SNORD30, RFPL3, MIR9-2HG, ZNFX1, SNORA65,
HOXA13, KRT6A, STARD10, MRPS24, RPL10A, MAGEB18, REG1CP, R3HCC1L, PGBD1, TERT, INO80C, PAGE3, KIR2DS4, ERCC6, SNORD116-10, LOC641467, CSTL1, OR2A12, CASQ2, RASEF, SNORD114-28, ZFP36L2, ANP32D, ADGRE4P, LAMTOR1,
HNRNPCL1, LOC100130954, MIR23C, MIR4711, TMEM51-AS1, ZNF449, ZNF738, MLLT10P1, P2RX5-TAX1BP3, OR10AD1, GSX1, MIR3156-3, MIR2114, TYRO3P, APOBEC3B, FLJ46257, DNAAF5, WNK3, CCDC82, ACOT12, SNORD114-3, CDR1, UFL1, CNIH3, ZNF560,
LILRA2, HAND1, ATOH1, DKC1, OR2T10, OR2G6, DNASE1L1, FAM9A, AHSP, OR5C1, MSL3B, BCOR, MIR548F3, RAB41, FMR1-AS1, ZSCAN26, ZNF177, ABCC12, LOC100506033, PAX8, MAGEB6, ADRA1D, LCE3C, NAPSB, LOC100129662,
OR6P1, EBF2, XKR4, DCP1B, NKAPL, EDF1, TFDP3, PSCA, SHC2, P2RX5, VENTXP1, OR4X2, DKFZp451B082, LOC100507206, AHCY, GPR50, OBP2B, ULBP1, ZFP90, DEFA3, ZCCHC13, EIF1, FN3K, LOC100131496, OR4C11,
ZNF280D, DGKK, OR52E2, OR4A15, ACKR4, GUSBP10, PAGE5, FOXN2, LOC441601, OR2W3, SHROOM2, ENPP4, SRD5A1P1, VAC14, KHSRP, MVB12B, LOC100128787, PAEP, SHE, PDHA2, FEZF1, NR1I3, RPL21, OR11H4, ZFP30,
RAB39B, LFNG, ADGRD2, MIR767, ST8SIA6, LINC01550, FAM170A, GJA4, PDHA1, MIR3689E, ESYT3, NAA10, UBB, PIP5K1B, ANAPC4, PCAT1, IQCJ, PCDHGB8P, ARNT2, OR10A5, PPP4R3C, ZPBP2, LOC339166, TUSC7, TEX22,
DNAAF6, PEG10, CHRDL1, ADORA2A-AS1, SNORD113-7, LOC392364, ADORA2B, RBP7, KRT37, CLEC9A, RAD51C, RERGL, HNRNPH2, GHSR, LOC389705, STK32C, MACROD2, LOC1720, MIR802, LOC338862, OR51G1, CXXC1P1, ST8SIA2, SNORD113-1, KHDC1,
RAMAC, IRS4, ACSL4, FGF13, LOC100130386, HOXD8, GABARAPL3, TFF2, EGFL6, RTL5, LOC84856, MIR549A, IL1A, MEG8, TAF1, MIR3202-2, TEX10, OR2M3, TGIF2LX, SNORD116-11, ANKRD30A, TUG1, PRLHR, SCGB1B2P, SNORD12,
FZD2, SLC67A1-AS, LINC00272, ASPSCR1, ZNF813, RAI2, LOC339822, ZNF792, DRD5, NALF2, KYAT3, CCDC81, SLITRK2, UBE2DNL, MORF4L2, OR8H1, CCNQ, DCAF17, SRPX2, AEBP2, ADRA2A, PAX6, MIR21, KLHL1, DCAF12L1,
LRG1, MIR548F4, FZD7, MIA2, RBM3, SNORD114-23, LOC100289211, DUSP10, PTPRT, LOC399708, SCGB1C1, NLRP8, PKDREJ, GNA12, HAO1, MIR506, LOC100288198, ZNF774, SSTR4, PAX9, GSPT2, TAFA2, REG3G, DDX19B, FLJ31662,
ZNF787, MIR663B, WAS, UTP11, PAX5, ZCCHC12, INGX, ALX3, HSD17B3, AJAP1, PNMA6B, PRAMEF4, ACYP2, CCDC185, MIR1185-2, HYPK, PIWIL1, SKOR1, LOC729911, CNTFR, C5orf47, CCDC87, LILRP2, MIR515-1, MIR526A1,
ELOA3BP, NXPE4, IFNB1, FHAD1, LINC02897, PCSK1, OR4L1, SUN1, SNORD22, LCE3A, TAFAZZIN, CXorf51A, ADRA1A, THEM4, DBX1, BPIFA2, GAS7, ZNF75A, CCN4, LOC100507205, OR2M7, POT1, HLX, PM20D1, LOC646627,
ZNF75D, NEFH, PNMA6A, RPL37, LOC440563, LAS1L, USP17L6P, ZNF671, LOC90499, IL1RAPL2, POLE4, ITGB4, PRAMEF11, PTPDC1, LAMB3, MIR515-2, MIR2116, PRR23B, ADAMTSL3, MIR2117, ZNF841, TIMD4, DDX11L9, LINC00589, C6orf118,
MIR3169, IQCJ-SCHIP1, GYG2, TERC, MIR3689A, LOC100506730, RP9P, OR7G3, FRMD8P1, IFIT3, SNORD114-27, IRF6, MIR4675, DORIP1, OR2M5, OR10H4, CBLIF, OTP, OR2Z1, LAIR1, TOX2, TARM1, OPN3, OR2T2, ADAM30,
RASL10A, KHDRBS2, KRTAP10-8, MIR3910-2, DLX6-AS1, ZFP82, PCP4L1, LINC00474, SOX3, CPXM1, KLRC1, DCAF8L1, MIR512-2, LINC00921, MEG3, AHNAK, ANXA2P3, HSD17B12, GYPC, SNORD113-6, HOXD3, OR51Q1, TNK1, GLP2R, P4HA3,
LHX4, LOC100129520, ADGRE1, FRMPD1, OR2T6, RBBP8NL, ZNF829, TIGD2, NKAIN3, EIF5A2, PWAR5, CHODL, MIR3123, SLFN11, APBB1IP, ZNF808, SLC6A1, CLEC4C, CNBD1, ALLC, OR2G2, MSN, MIR4776-1, GRM1, SP5,
OR4C45, DDI1, RNASE2CP, NPY4R, PRAMEF12, ZNF133, SIGLEC12, OGT, FHL1, AKAP11, ASB12, TFE3, LOC100652846, KRT2, TAOK2, MOB3A, LOC146336, FLJ35282, WRAP73, RBP1, PRNT, TBC1D30, KRTAP22-1, MROH7-TTC4, ZNF708,
DPYSL2, PRLH, HCN1, SASH3, LOC100132781, LRRN1, TPRXL, KRTAP6-2, CSTF2, EPS15L1, RMI1, ARMCX2, OR7G2, NUP210P1, XKR3, ZNF860, PAR4, PYHIN1, PPP1R3D, OR1K1, OR2T1, MIR205, LOC440173, SP9, SLC10A4,
PRR23C, RDH13, TAFA1, MIR518A1, SNORD115-2, SIGLEC6, SREBF2, FLJ45079, MMP13, LOC285484, ARHGEF9, SPAG6, PHAX, CCN1, LOC100507391, DDX11L1, SLC13A5, AMN1, DUSP9, KLF14, PDCD1LG2, MIF-AS1, ANKRD30B, KISS1, MYH7B,
KIF15, RPL35, HYI, ZNF32-AS3, KRT72, ALX4, CYP17A1, PSMB7, ZNF321P, TSPYL5, TRAF4, GCNT1, SNORD116-15, SNORD113-4, CHRM2, KIAA1217, MIR4422, PCGEM1, ZNF154, RPL21P28, FGD3, RNF130, OR4C12, SLC38A5, OR10V1,
MIR3689C, PCDHA6, PRR29, HSPA8, PTGS1, GPR143, RALGPS1, OR11H2, PDE6B, LOC144571, LINC00051, ZSCAN23, LOC100506994, OR1M1, CSF2RA, CFP, C16orf82, MIR520F, ZNF812P, WWC3, CENPBD1P, BCL2L11, CHMP3, BCORL1, NEFM,
AUNIP, GRIK2, TRIM59, ERC2, ANGPTL2, CERS6, CELSR1, BEX5, LOC285819, ALDH1A2, MIR1260A, PDX1, PROX1, MPP1, PAR1, NRK, CFAP90, TBC1D28, SNIP1, KIR3DX1, LOC339685, NAP1L6P, SV2B, LOC100379224, TDRD6,
OR6Q1, MIR935, NXT2, CDH19, SMC2, DEFB118, ZNF284, MIR519E, IFT88, LOC402160, ARHGAP20, GABRE, LOC730755, SPATA16, ATP9B, TRIP4, TBC1D3, ARHGAP39, SGCE, DEFB116, RPL39, XAF1, GPC3

Gene list: H3K9me3 keratinocyte hg19
